Disease: neurofibromatosis-Noonan syndrome
Species: Rattus norvegicus
Database: Alliance of Genome Resources disease annotations
Description: A RASopathy characterized by neurofibromatosis and manifestations of Noonan syndrome including short stature, ptosis, midface hypoplasia, webbed neck, learning disabilities, and muscle weakness that has material basis in heterozygous mutation in NF1 on chromosome 17q11.2.
Identifier: DOID:0111683
Synonyms: neurofibromatosis type 1-Noonan syndrome; neurofibromatosis with Noonan phenotype; NFNS
Parent terms: is a autosomal dominant disease; is a RASopathy; is a Noonan syndrome; is a neurofibromatosis
Evidence codes: IEA electronic annotation

Associated genes (1):
- Nf1 (neurofibromin 1): implicated via orthology, IEA based on NF1 (Hsa)
